microRNA set: PHLDA3
Species: Homo sapiens
Database: miEAA, NPInter mature

microRNAs (50):
- hsa-miR-544b
- hsa-miR-19a-3p
- hsa-miR-769-3p
- hsa-miR-527
- hsa-miR-424-3p
- hsa-miR-92a-2-5p
- hsa-miR-661
- hsa-miR-4271
- hsa-miR-1225-3p
- hsa-miR-15b-3p
- hsa-miR-106a-3p
- hsa-miR-615-3p
- hsa-miR-520a-3p
- hsa-miR-299-3p
- hsa-miR-19b-1-5p
- hsa-miR-15a-3p
- hsa-miR-525-3p
- hsa-miR-1200
- hsa-miR-516b-3p
- hsa-miR-203a-3p
- hsa-miR-761
- hsa-miR-1205
- hsa-miR-4292
- hsa-miR-4290
- hsa-miR-3185
- hsa-miR-3116
- hsa-miR-2278
- hsa-miR-214-3p
- hsa-miR-3153
- hsa-miR-6838-5p
- hsa-miR-145-3p
- hsa-miR-16-1-3p
- hsa-miR-1263
- hsa-miR-595
- hsa-miR-198
- hsa-miR-625-3p
- hsa-miR-4274
- hsa-miR-518a-3p
- hsa-miR-2861
- hsa-miR-514b-3p
- hsa-miR-513c-5p
- hsa-miR-3184-5p
- hsa-miR-548s
- hsa-miR-641
- hsa-miR-1275
- hsa-miR-1286
- hsa-miR-1911-3p
- hsa-miR-195-3p
- hsa-miR-648
- hsa-miR-497-3p
